# GOBP_T_HELPER_17_CELL_DIFFERENTIATION

Organism: Homo sapiens
Source: MSigDB 2026.2.Hs, GO biological process

T-helper 17 cell differentiation

Members (54):
IL12B, ASCL2, RORC, PSMB3, IL6ST, MIR21, PSMB10, SLAMF6, RC3H2, PSMB4, IRF4, PSMB9, PSMA4, PSMB8, BRD2, ENTPD7, PSMA6, IL6R, ZC3H12A, IL12RB1, PSMB1, IL2, TNFSF18, BRD4, TBX21,
RORA, PSMA7, NFKBIZ, OPA1, PSMA3, EP300, LOXL3, SMAD7, LGALS1, IL23A, FOXP3, LY9, STAT3, JAK1, NFKBID, JAK3, BATF, JUNB, IL23R, IL6, SOCS3, CD69, PSMA2, PSMA5, RC3H1,
STAT5A, PSMB2, PSMA1, MALT1

Exact source: GO:0072539
